Relations of Homo sapiens VPS35L in curated interaction databases, through Pathway Commons

VPS35L interacts with BSG (IntAct/BioGRID) [PMID 26186194, 28514442, 33961781]; CAPZB (BioGRID) [PMID 35271311]; CCDC22 (IntAct/BioGRID) [PMID 25355947, 26496610, 28514442, 33961781, 35271311, 35831314 and 1 more]; CCDC93 (IntAct/BioGRID) [PMID 25355947, 26496610, 35271311, 37172566]; CNKSR3 (BioGRID) [PMID 33961781]; COMMD1 (IntAct/BioGRID) [PMID 25355947, 28514442, 33961781, 35271311, 35831314, 37172566]; COMMD10 (IntAct/BioGRID) [PMID 28514442, 33961781, 37172566]; COMMD2 (IntAct/BioGRID) [PMID 28514442, 33961781, 35271311, 35831314, 37172566]; COMMD3 (IntAct/BioGRID) [PMID 26186194, 28514442, 30833792, 33961781, 37172566]; COMMD4 (IntAct/BioGRID) [PMID 26186194, 28514442, 33961781, 35271311, 37172566]; COMMD5 (IntAct/BioGRID) [PMID 33961781, 37172566]; COMMD6 (IntAct/BioGRID) [PMID 28514442, 33961781, 35271311, 37172566]; COMMD7 (IntAct) [PMID 37172566]; COMMD8 (IntAct/BioGRID) [PMID 28514442, 33961781, 35831314, 37172566]; COMMD9 (IntAct) [PMID 37172566]; DCUN1D1 (BioGRID) [PMID 26344197]; DENND10 (IntAct/BioGRID) [PMID 28514442, 33961781, 37172566]; HDAC11 (IntAct/BioGRID) [PMID 28514442, 33961781]; HNRNPK (BioGRID) [PMID 35831314]; HNRNPL (BioGRID) [PMID 28611215]; HUNK (IntAct) [PMID 35914814]; IMPDH2 (BioGRID) [PMID 35831314]; LIMCH1 (BioGRID) [PMID 35831314]; MAP7 (BioGRID) [PMID 33961781]; NAA10 (BioGRID) [PMID 35831314].
VPS35L interacts with NTRK1 (BioGRID) [PMID 25921289]; OR13G1 (BioGRID) [PMID 33961781]; PHF5A (BioGRID) [PMID 33961781]; PLEKHA4 (BioGRID) [PMID 31091453]; PNMA2 (BioGRID) [PMID 33961781]; PSMD13 (BioGRID) [PMID 35831314]; RAB7A (BioGRID) [PMID 34432599]; RNF4 (BioGRID) [PMID 29180619]; STMN2 (BioGRID) [PMID 33961781]; TRIM25 (BioGRID) [PMID 26344197, 29117863]; TRIM67 (BioGRID) [PMID 36215168]; TSNAX (BioGRID) [PMID 35831314]; UBA6 (BioGRID) [PMID 35831314]; VIRMA (BioGRID) [PMID 29507755]; VPS26C (IntAct/BioGRID) [PMID 33961781, 35914814, 37172566]; VPS29 (IntAct/BioGRID) [PMID 28514442, 33961781, 35271311, 37172566]; VPS35 (IntAct) [PMID 24980502]; WASHC2A (IntAct) [PMID 25355947]; WASHC2C (BioGRID) [PMID 35831314].
VPS35L is in a complex with CCDC22 (IntAct/CORUM) [PMID 14681455, 15799966, 25355947, 28544880, 34943955]; CCDC93 (IntAct/CORUM) [PMID 5355947, 14681455, 15799966, 25355947, 28544880, 34943955]; COMMD1 (IntAct/CORUM) [PMID 5355947, 14681455, 15799966, 25355947, 28544880, 34943955]; COMMD10 (IntAct/CORUM) [PMID 14681455, 15799966, 25355947, 28544880, 34943955]; COMMD2 (IntAct/CORUM) [PMID 14681455, 15799966, 25355947, 28544880, 34943955]; COMMD3 (IntAct/CORUM) [PMID 14681455, 15799966, 25355947, 28544880, 34943955]; COMMD4 (IntAct/CORUM) [PMID 14681455, 15799966, 25355947, 28544880, 34943955]; COMMD5 (IntAct/CORUM) [PMID 14681455, 15799966, 25355947, 28544880, 34943955]; COMMD6 (IntAct/CORUM) [PMID 14681455, 15799966, 25355947, 28544880, 34943955]; COMMD7 (IntAct/CORUM) [PMID 14681455, 15799966, 25355947, 28544880, 34943955]; COMMD8 (IntAct/CORUM) [PMID 14681455, 15799966, 25355947, 28544880, 34943955]; COMMD9 (IntAct/CORUM) [PMID 14681455, 15799966, 25355947, 28544880, 34943955]; DENND10 (IntAct) [PMID 14681455, 15799966, 28544880, 34943955]; VPS26C (IntAct) [PMID 14681455, 15799966, 28544880, 34943955]; VPS29 (IntAct) [PMID 14681455, 15799966, 28544880, 34943955]; WASHC1 (CORUM) [PMID 25355947]; WASHC2C (CORUM) [PMID 25355947].